# hypogonadotropic hypogonadism 15 with or without anosmia

Organism: Caenorhabditis elegans
Source: Alliance of Genome Resources disease annotations
Evidence codes: IEA electronic annotation

A hypogonadotropic hypogonadism that has material basis in mutation in the HS6ST1 gene on chromosome 2q14, sometimes in association with mutations in other genes.

Associated genes (1):
- hst-6 (Heparan-sulfate 6-O-sulfotransferase): implicated via orthology, IEA based on HS6ST1 (Hsa)

Identifier: DOID:0090075
Synonyms: HH15
Parent terms: is a autosomal dominant disease; is a hypogonadotropic hypogonadism; is a Olfaction Disorders
